CDC42EP4
Homo sapiens, miEAA, miRTarBase mature

microRNAs (60):
hsa-miR-101-3p, hsa-miR-1227-5p, hsa-miR-1229-3p, hsa-miR-1236-3p, hsa-miR-1273h-5p, hsa-miR-149-3p, hsa-miR-193b-3p, hsa-miR-204-5p, hsa-miR-211-5p, hsa-miR-2276-5p, hsa-miR-25-5p, hsa-miR-296-5p, hsa-miR-30b-3p, hsa-miR-3160-3p, hsa-miR-3183, hsa-miR-3189-3p, hsa-miR-3192-5p, hsa-miR-335-5p, hsa-miR-3689a-3p, hsa-miR-3689b-3p, hsa-miR-3689c, hsa-miR-4260, hsa-miR-4267, hsa-miR-4279, hsa-miR-4469,
hsa-miR-4487, hsa-miR-4723-3p, hsa-miR-4728-5p, hsa-miR-4755-5p, hsa-miR-4778-3p, hsa-miR-4780, hsa-miR-486-3p, hsa-miR-490-3p, hsa-miR-5006-3p, hsa-miR-558, hsa-miR-582-5p, hsa-miR-623, hsa-miR-642a-5p, hsa-miR-6515-3p, hsa-miR-655-5p, hsa-miR-658, hsa-miR-6724-5p, hsa-miR-6749-3p, hsa-miR-6769b-3p, hsa-miR-6773-5p, hsa-miR-6779-5p, hsa-miR-6780a-5p, hsa-miR-6780b-3p, hsa-miR-6785-5p, hsa-miR-6799-5p,
hsa-miR-6845-3p, hsa-miR-6875-3p, hsa-miR-6883-5p, hsa-miR-6892-3p, hsa-miR-7-5p, hsa-miR-7106-5p, hsa-miR-7110-3p, hsa-miR-7851-3p, hsa-miR-874-5p, hsa-miR-941
